Organism: Mus musculus
Source: miEAA, GO Annotations indirect mature

microRNAs (16):
mmu-miR-1194, mmu-miR-122-5p, mmu-miR-15a-5p, mmu-miR-1943-5p, mmu-miR-1966-5p, mmu-miR-26a-5p, mmu-miR-3077-3p, mmu-miR-3471, mmu-miR-3475-3p, mmu-miR-34b-5p, mmu-miR-466d-5p, mmu-miR-466i-5p, mmu-miR-466k, mmu-miR-466l-5p, mmu-miR-5114, mmu-miR-5133

microRNA set: negative regulation of peptidyl-serine dephosphorylation (GO:1902309)
